# CHEMBL402761

Organism: Homo sapiens
Source: DSigDB
Evidence: text mining of abstracts

Genes named with it (42):
- ABCA1 (ATP binding cassette subfamily A member 1): PMID 22249854, 20616308, 20451919, 21471103, 20558816, 20558816
- BID (BH3 interacting domain death agonist): PMID 24671450, 20886185, 24508420, 24291856, 22575324
- CCN2 (cellular communication network factor 2): PMID 19895674, 21889790, 21889790, 21889790, 22465921, 21628879
- CDT1 (chromatin licensing and DNA replication factor 1): PMID 21071521, 22270945, 24624624, 23206451, 22398655, 22398655
- COX8C (cytochrome c oxidase subunit 8C): PMID 20529839, 21229355, 20864578, 23849477, 22658294, 24591205
- CYGB (cytoglobin): PMID 23876650, 23999929, 19940026, 21441645, 22495943, 22371104
- CYP2C8 (cytochrome P450 family 2 subfamily C member 8): PMID 19940026, 19940026, 19940026, 21822144, 23305158
- EFEMP2 (EGF-like fibulin extracellular matrix protein 2): PMID 22555023, 23113345, 21550406, 22371061, 24649897, 22721947
- F2RL1 (F2R like trypsin receptor 1): PMID 22409427, 22409427, 22034092, 22034092, 22796577, 22374699
- F3 (coagulation factor III, tissue factor): PMID 21171894, 23929659, 20102623, 21725623, 22563084, 22409427
- F7 (coagulation factor VII): PMID 20102623, 22652793, 22318610, 24226497, 24244342, 21889790
- F8 (coagulation factor VIII): PMID 22411993, 20529839, 22757678, 22234708, 23224054, 23467620
- F9 (coagulation factor IX): PMID 20446703, 20402553, 22770607, 22512557, 20650636, 23768451
- GLI2 (GLI family zinc finger 2): PMID 22138513, 20558816, 21771654, 23872307, 23640483
- HK1 (hexokinase 1): PMID 23546728, 20215909, 20547553, 22008900, 24159172, 20647553
- HLP (hyperkeratosis lenticularis perstans): PMID 20006499, 22642721, 22270945, 24624624, 22577900, 19940026
- HPD (4-hydroxyphenylpyruvate dioxygenase): PMID 20217282, 20936788, 21959792, 21453669, 20165851, 20957359
- IL10 (interleukin 10): PMID 21725623, 23137705, 21500176, 22609246, 22609246, 23421536
- IL6 (interleukin 6): PMID 22724392, 20185166, 21772662, 19850587, 21227626, 21227626
- MAPK3 (mitogen-activated protein kinase 3): PMID 19895674, 22467388, 20616308, 24300830, 22871831
- OPTN (optineurin): PMID 22724392, 23457791, 21071689, 24041930, 22398011, 21500176
- PF4V1 (platelet factor 4 variant 1): PMID 20571919, 19825921, 22160026, 20694716, 20694716
- PGP (phosphoglycolate phosphatase): PMID 24037188, 21673107, 20446351, 24439679, 23640483
- PLA2G15 (phospholipase A2 group XV): PMID 21954450, 22871192, 22920489, 22077192, 20802329
- PLAT (plasminogen activator, tissue type): PMID 20050927, 19931652, 23416531, 21349711, 22511271, 22511271
- PLAU (plasminogen activator, urokinase): PMID 21491494, 22480350, 20180817, 21988899, 24024554
- PLG (plasminogen): PMID 19931652, 19931652, 23416531, 23416531, 22276953, 24412029
- PROCR (protein C receptor): PMID 19895674, 22565991, 22318610, 22318610, 20085578, 21149441
- PRSS3 (serine protease 3): PMID 23094997, 22770607, 20399789, 21491494, 20804159, 20809655
- PSMA1 (proteasome 20S subunit alpha 1): PMID 22964140, 22446377, 20553946, 20553946, 21172723
- ROCK1 (Rho associated coiled-coil containing protein kinase 1): PMID 20347121, 21889790, 21052830, 23658376, 22871831
- SERPINA10 (serpin family A member 10): PMID 20427285, 23530052, 23530052, 24960590, 24960590, 22536522
- SERPINB2 (serpin family B member 2): PMID 22511271, 22511271, 24148768, 24148768, 23391847, 23391847
- SLC25A20 (solute carrier family 25 member 20): PMID 20156470, 22627666, 22652793, 22445822, 20024502, 24979705
- SLC52A2 (solute carrier family 52 member 2): PMID 22041058, 20121198, 20121197, 21345673, 24437630, 22034092
- TFF3 (trefoil factor 3): PMID 24275667, 20102623, 22563084, 23530052, 24787991, 20176395
- TFRC (transferrin receptor): PMID 24361609, 24361609, 19895674, 22374699, 22935021, 22100180
- THOC1 (THO complex subunit 1): PMID 23908827, 22682139, 21481923, 22154361, 20634491, 23800622
- TMPRSS15 (transmembrane serine protease 15): PMID 21112480, 21539919, 21097596, 24490106, 24649897
- TNF (tumor necrosis factor): PMID 23642803, 23963976, 24286332, 23973654, 22702470
- UGT1A10 (UDP glucuronosyltransferase family 1 member A10): PMID 22031623, 22031623, 22031623, 22382330, 22382330, 22382330
- VWF (von Willebrand factor): PMID 19874476, 22672786, 24102472, 20590861, 24591205
